# site-specific DNA-methyltransferase (adenine-specific) activity

Organism: Rattus norvegicus
Source: Gene Ontology annotations
Aspect: molecular function
Evidence codes: IEA electronic annotation; ISO sequence orthology

Catalysis of the reaction: S-adenosyl-L-methionine + DNA adenine = S-adenosyl-L-homocysteine + DNA 6-methylaminopurine.

Genes annotated directly (2):
- Hemk2 (HemK methyltransferase 2, ETF1 glutamine and histone H4 lysine): enables, ISO
- Mettl4 (methyltransferase 4, N6-adenosine): enables, IEA; ISO

Shown not to apply (1):
- Hemk2 : enables, ISO

Identifier: GO:0009007
Parent terms: is a S-adenosylmethionine-dependent methyltransferase activity; is a DNA-methyltransferase activity
